Organism: Mus musculus
Source: MSigDB 2026.2.Mm, GO biological process

Members (5):
Edem1, Edem2, Edem3, Man1a, Man1b1

Gene list: GOBP_PROTEIN_DEMANNOSYLATION
protein demannosylation
Exact source: GO:0036507
